Marmota broweri: curated Gene Ontology annotations
Source: UniProt-GOA
Evidence codes: ISS sequence or structural similarity

mitochondrial inner membrane (cellular component, GO:0005743)
- MT-CYB (Cytochrome b): located in, ISS
